Calcification of the small brain vessels
Homo sapiens, Human Phenotype Ontology gene annotations

Deposition of calcium salts within small blood vessels of the brain.

Identifier: HP:0002504
Parent terms: is a Abnormal cerebral artery morphology; is a Intracranial arterial calcification

Genes with this phenotype in their diseases (7):
- NAA60 (N-alpha-acetyltransferase 60, NatF catalytic subunit): basal ganglia calcification, idiopathic, 1 (OMIM:213600)
- PDGFB (platelet derived growth factor subunit B): basal ganglia calcification, idiopathic, 1 (OMIM:213600)
- JAM2 (junctional adhesion molecule 2): basal ganglia calcification, idiopathic, 1 (OMIM:213600)
- PDGFRB (platelet derived growth factor receptor beta): basal ganglia calcification, idiopathic, 1 (OMIM:213600)
- SLC20A2 (solute carrier family 20 member 2): basal ganglia calcification, idiopathic, 1 (OMIM:213600)
- MYORG (myogenesis regulating glycosidase): basal ganglia calcification, idiopathic, 1 (OMIM:213600)
- XPR1 (xenotropic and polytropic retrovirus receptor 1): basal ganglia calcification, idiopathic, 1 (OMIM:213600)
